Disease: Coffin-Siris syndrome 5
Species: Xenopus tropicalis
Database: Alliance of Genome Resources disease annotations
Description: A Coffin-Siris syndrome characterized by delayed psychomotor development, intellectual disability, coarse facial features, and hypoplasia of the distal phalanges, particularly the fifth digit that has material basis in heterozygous mutation in the SMARCE1 gene on chromosome 17q21.2.
Identifier: DOID:0112368
Synonyms: CSS5
Parent terms: is a Coffin-Siris syndrome
Evidence codes: IEA electronic annotation

Associated genes (1):
- smarce1 (SWI/SNF related BAF chromatin remodeling complex subunit E1): implicated via orthology, IEA based on SMARCE1 (Hsa)
